# Smarca4

Organism: Mus musculus
Source: miEAA, TransmiR Transcription factors precursor

microRNAs (623):
mmu-mir-12180, mmu-mir-767, mmu-mir-6979, mmu-mir-3102, mmu-mir-6963, mmu-mir-6911, mmu-mir-6540, mmu-mir-692-2, mmu-mir-7016, mmu-mir-7058, mmu-mir-1934, mmu-mir-92a-1, mmu-mir-6997, mmu-mir-3474, mmu-mir-1964, mmu-mir-12188, mmu-mir-219c, mmu-mir-700, mmu-mir-7663, mmu-mir-3103, mmu-mir-3618, mmu-mir-7049, mmu-mir-5131, mmu-mir-1843a, mmu-mir-6516,
mmu-mir-3058, mmu-mir-3113, mmu-mir-6938, mmu-mir-100, mmu-mir-8099-1, mmu-mir-1271, mmu-mir-147, mmu-mir-27a, mmu-mir-8100, mmu-mir-7061, mmu-mir-344c, mmu-mir-15a, mmu-mir-3068, mmu-mir-5123, mmu-mir-1192, mmu-mir-186, mmu-mir-7219, mmu-mir-214, mmu-mir-6955, mmu-mir-6959, mmu-mir-8090, mmu-mir-338, mmu-mir-28a, mmu-mir-719, mmu-mir-3473f,
mmu-mir-5120, mmu-mir-6958, mmu-mir-8105, mmu-mir-5625, mmu-mir-574, mmu-mir-26a-1, mmu-mir-7665, mmu-mir-1898, mmu-mir-150, mmu-mir-5618, mmu-mir-193a, mmu-mir-6953, mmu-mir-7015, mmu-mir-3088, mmu-mir-3093, mmu-mir-6981, mmu-mir-3091, mmu-mir-10b, mmu-mir-7026, mmu-mir-20a, mmu-mir-7231, mmu-mir-7039, mmu-mir-6940, mmu-mir-3101, mmu-mir-7074,
mmu-mir-8094, mmu-mir-5100, mmu-mir-6992, mmu-mir-3535, mmu-mir-7040, mmu-mir-9769, mmu-mir-7212, mmu-mir-19b-1, mmu-mir-7677, mmu-mir-1963, mmu-mir-15b, mmu-mir-153, mmu-mir-6982, mmu-mir-6988, mmu-mir-503, mmu-mir-344h-2, mmu-mir-1970c, mmu-mir-322, mmu-mir-19b-2, mmu-mir-6900, mmu-mir-7653, mmu-mir-5121, mmu-mir-6942, mmu-mir-7090, mmu-mir-705,
mmu-mir-8095, mmu-mir-687, mmu-mir-1945, mmu-mir-6957, mmu-mir-449a, mmu-mir-362, mmu-mir-7054, mmu-mir-449c, mmu-mir-1981, mmu-mir-30d, mmu-mir-5103, mmu-mir-7083, mmu-mir-7066, mmu-mir-493, mmu-mir-762, mmu-mir-3547, mmu-mir-7027, mmu-mir-188, mmu-mir-6977, mmu-mir-678, mmu-mir-6978, mmu-mir-695, mmu-mir-1960, mmu-mir-343, mmu-mir-692-3,
mmu-mir-5104, mmu-mir-7047, mmu-mir-497b, mmu-mir-18a, mmu-mir-8093, mmu-mir-7008, mmu-mir-339, mmu-mir-7022, mmu-mir-342, mmu-mir-3967, mmu-mir-146b, mmu-mir-1893, mmu-let-7i, mmu-mir-5126, mmu-mir-3076, mmu-mir-17, mmu-mir-6409, mmu-mir-7082, mmu-mir-7655, mmu-mir-129-2, mmu-mir-7681, mmu-mir-3092, mmu-mir-135b, mmu-mir-8109, mmu-mir-5046,
mmu-mir-101a, mmu-mir-7055, mmu-mir-7658, mmu-mir-129b, mmu-mir-5135, mmu-mir-7051, mmu-mir-7675, mmu-mir-12197, mmu-mir-12187, mmu-mir-5122, mmu-mir-8115, mmu-mir-744, mmu-mir-1932, mmu-mir-8119, mmu-mir-718, mmu-mir-18b, mmu-mir-693, mmu-mir-129-1, mmu-mir-3964, mmu-mir-6406, mmu-mir-7050, mmu-mir-505, mmu-mir-5125, mmu-mir-6538, mmu-mir-7053,
mmu-mir-7045, mmu-mir-7683, mmu-mir-344e, mmu-mir-6956, mmu-mir-6339, mmu-mir-7670, mmu-mir-1190, mmu-mir-7660, mmu-mir-6407, mmu-mir-6951, mmu-mir-5136, mmu-mir-6947, mmu-mir-151, mmu-mir-7078, mmu-mir-3473g, mmu-mir-686, mmu-mir-7092, mmu-mir-195a, mmu-mir-3061, mmu-mir-7079, mmu-mir-6946, mmu-mir-6904, mmu-mir-1927, mmu-mir-5116, mmu-mir-363,
mmu-mir-671, mmu-mir-6965, mmu-mir-148b, mmu-mir-1198, mmu-mir-27b, mmu-mir-7086, mmu-mir-1982, mmu-mir-128-1, mmu-mir-760, mmu-mir-5615-1, mmu-mir-5623, mmu-mir-7019, mmu-mir-22, mmu-mir-93, mmu-mir-7235, mmu-mir-30c-1, mmu-mir-6975, mmu-mir-6916, mmu-mir-6917, mmu-mir-28b, mmu-mir-6238, mmu-mir-6930, mmu-mir-33, mmu-mir-6964, mmu-mir-5620,
mmu-mir-1907, mmu-mir-7035, mmu-mir-6950, mmu-mir-12185, mmu-mir-6935, mmu-mir-6933, mmu-mir-331, mmu-mir-449b, mmu-mir-7036b, mmu-mir-8092, mmu-mir-6361, mmu-mir-3473e, mmu-mir-8120, mmu-mir-7656, mmu-mir-7013, mmu-mir-7038, mmu-mir-3572, mmu-mir-1291, mmu-mir-6966, mmu-mir-345, mmu-mir-290b, mmu-mir-6546, mmu-mir-1951, mmu-mir-29b-1, mmu-mir-7021,
mmu-mir-3112, mmu-mir-12201, mmu-mir-6400, mmu-mir-6541, mmu-mir-29a, mmu-mir-8097, mmu-mir-292b, mmu-mir-7662, mmu-mir-330, mmu-mir-1930, mmu-mir-6915, mmu-mir-5617, mmu-mir-1948, mmu-mir-138-1, mmu-mir-876, mmu-mir-6907, mmu-mir-7233, mmu-mir-8114, mmu-mir-130b, mmu-mir-6417, mmu-mir-210, mmu-mir-704, mmu-mir-7077, mmu-mir-6769b, mmu-mir-148a,
mmu-mir-30a, mmu-mir-128-2, mmu-mir-1938, mmu-mir-500, mmu-mir-7028, mmu-mir-6984, mmu-mir-12186, mmu-mir-191, mmu-mir-681, mmu-mir-6974, mmu-mir-1950, mmu-mir-3074-2, mmu-mir-6418, mmu-mir-466k, mmu-mir-3062, mmu-mir-702, mmu-mir-7671, mmu-mir-3095, mmu-mir-7034, mmu-mir-9-3, mmu-mir-3067, mmu-mir-6399, mmu-mir-1a-1, mmu-mir-7659, mmu-mir-6967-2,
mmu-mir-7676-2, mmu-mir-199a-1, mmu-mir-7117, mmu-mir-2861, mmu-mir-1949, mmu-mir-3077, mmu-mir-7032, mmu-mir-7220, mmu-mir-7020, mmu-mir-3100, mmu-mir-3065, mmu-mir-1941, mmu-mir-1199, mmu-let-7a-2, mmu-mir-3082, mmu-mir-670, mmu-mir-6905, mmu-mir-652, mmu-mir-7017, mmu-mir-12196, mmu-mir-7682, mmu-mir-7059, mmu-mir-139, mmu-mir-7024, mmu-mir-7075,
mmu-mir-6999, mmu-mir-9-1, mmu-mir-5134, mmu-mir-6372, mmu-mir-688, mmu-mir-1187, mmu-mir-145b, mmu-mir-3084-1, mmu-mir-1962, mmu-mir-6970, mmu-mir-697, mmu-mir-6909, mmu-mir-125b-1, mmu-mir-101c, mmu-mir-761, mmu-mir-6898, mmu-mir-7089, mmu-mir-7679, mmu-mir-491, mmu-mir-7057, mmu-mir-467h, mmu-mir-3084-2, mmu-mir-7666, mmu-mir-6973a, mmu-mir-7081,
mmu-mir-1943, mmu-mir-6914, mmu-mir-7037, mmu-mir-1306, mmu-mir-6394, mmu-mir-301b, mmu-mir-1967, mmu-mir-7226, mmu-mir-6359, mmu-mir-103-2, mmu-mir-103-1, mmu-mir-6998, mmu-mir-25, mmu-mir-12192, mmu-mir-5101, mmu-mir-5104b, mmu-mir-6994, mmu-mir-5098, mmu-mir-326, mmu-mir-466j, mmu-mir-6980, mmu-mir-7030, mmu-mir-107, mmu-mir-708, mmu-mir-1936,
mmu-mir-6539, mmu-mir-3097, mmu-mir-6367, mmu-mir-701, mmu-mir-423, mmu-mir-7676-1, mmu-mir-694, mmu-mir-6948, mmu-mir-2139, mmu-mir-7674, mmu-mir-3069, mmu-let-7g, mmu-mir-872, mmu-mir-301a, mmu-mir-8116, mmu-mir-5107, mmu-mir-23b, mmu-mir-455, mmu-mir-92b, mmu-mir-1839, mmu-mir-320, mmu-mir-6931, mmu-mir-29b-2, mmu-mir-466f-4, mmu-mir-7661,
mmu-mir-6236, mmu-mir-1843b, mmu-mir-7011, mmu-mir-6944, mmu-mir-6983, mmu-mir-5627, mmu-mir-6371, mmu-mir-6989, mmu-mir-6967-1, mmu-mir-8098, mmu-mir-212, mmu-mir-7094-2, mmu-mir-5130, mmu-mir-6987, mmu-mir-7a-2, mmu-mir-7651, mmu-mir-501, mmu-mir-207, mmu-mir-8107, mmu-mir-24-2, mmu-mir-7680, mmu-mir-7687, mmu-mir-6919, mmu-mir-877, mmu-mir-6995,
mmu-mir-6934, mmu-mir-7678, mmu-mir-6960, mmu-mir-6896, mmu-mir-7052, mmu-mir-3066, mmu-mir-6954, mmu-mir-16-1, mmu-mir-6920, mmu-mir-19a, mmu-mir-16-2, mmu-mir-7043, mmu-mir-6968, mmu-mir-1933, mmu-mir-344-1, mmu-mir-6923, mmu-mir-6932, mmu-mir-5113, mmu-mir-6349, mmu-mir-351, mmu-mir-106b, mmu-mir-677, mmu-mir-6402, mmu-mir-30e, mmu-mir-425,
mmu-mir-6908, mmu-mir-6918, mmu-mir-24-1, mmu-mir-3075, mmu-mir-133b, mmu-mir-7006, mmu-mir-466i, mmu-mir-6986, mmu-mir-1b, mmu-mir-6899, mmu-mir-7002, mmu-mir-7073, mmu-mir-23a, mmu-mir-3087, mmu-mir-185, mmu-mir-132, mmu-mir-3569, mmu-mir-7064, mmu-mir-7118, mmu-mir-12191, mmu-mir-6927, mmu-mir-713, mmu-mir-8108, mmu-mir-7115, mmu-mir-6537,
mmu-mir-698, mmu-mir-7667, mmu-mir-1892, mmu-mir-5132, mmu-mir-6913, mmu-mir-532, mmu-mir-6924, mmu-mir-7087, mmu-mir-6976, mmu-mir-6912, mmu-mir-6374, mmu-mir-7088, mmu-mir-29c, mmu-mir-3971, mmu-mir-8111, mmu-mir-340, mmu-mir-1956, mmu-mir-7069, mmu-mir-6945, mmu-mir-6346, mmu-mir-192, mmu-mir-3473d, mmu-mir-3060, mmu-mir-6921, mmu-mir-3086,
mmu-mir-98, mmu-mir-344f, mmu-mir-7001, mmu-mir-7065, mmu-mir-486a, mmu-mir-344h-1, mmu-mir-137, mmu-mir-1904, mmu-mir-105, mmu-mir-5128, mmu-mir-7227, mmu-mir-7236, mmu-mir-486b, mmu-mir-7243, mmu-mir-7012, mmu-mir-7650, mmu-mir-6929, mmu-mir-3473a, mmu-mir-7119, mmu-mir-12202, mmu-mir-6928, mmu-mir-344b, mmu-mir-6403, mmu-mir-5624, mmu-mir-1955,
mmu-mir-8096, mmu-mir-7009, mmu-mir-6993, mmu-mir-6952, mmu-mir-6996, mmu-mir-1668, mmu-mir-6936, mmu-mir-3094, mmu-mir-5619, mmu-mir-6926, mmu-mir-7a-1, mmu-mir-7023, mmu-mir-8102, mmu-mir-6939, mmu-mir-7669, mmu-mir-106a, mmu-mir-7b, mmu-mir-6397, mmu-mir-7093, mmu-mir-1896, mmu-mir-92a-2, mmu-mir-6949, mmu-mir-378a, mmu-mir-6376, mmu-mir-20b,
mmu-mir-6971, mmu-mir-12182, mmu-mir-674, mmu-mir-1970b, mmu-mir-6925, mmu-mir-6962, mmu-mir-3083b, mmu-mir-7085, mmu-mir-7091, mmu-mir-194-2, mmu-mir-101b, mmu-mir-6897, mmu-mir-8112, mmu-mir-7672, mmu-mir-7084, mmu-mir-196a-1, mmu-mir-6901, mmu-mir-497a, mmu-mir-5112, mmu-mir-8118, mmu-mir-223, mmu-mir-7031, mmu-let-7f-2, mmu-mir-219a-1, mmu-mir-7652,
mmu-mir-7116, mmu-mir-6391, mmu-mir-6348, mmu-mir-199a-2, mmu-mir-7094-1, mmu-mir-7033, mmu-mir-3098, mmu-mir-6943, mmu-mir-1946b, mmu-mir-664, mmu-mir-8106, mmu-mir-3960, mmu-mir-706, mmu-mir-5621, mmu-mir-7578, mmu-mir-1958, mmu-mir-7042, mmu-mir-3473c, mmu-mir-344d-3, mmu-mir-5133, mmu-mir-3109, mmu-mir-206, mmu-mir-7004, mmu-mir-12181, mmu-mir-1931,
mmu-mir-6922, mmu-mir-32, mmu-mir-142a, mmu-mir-6386, mmu-mir-709, mmu-mir-7664, mmu-mir-6961, mmu-mir-133a-2, mmu-mir-6347, mmu-mir-3057, mmu-mir-3064, mmu-mir-8113, mmu-mir-12193, mmu-mir-7068, mmu-mir-6387, mmu-mir-26b, mmu-mir-7647, mmu-mir-598, mmu-mir-5616, mmu-mir-8101, mmu-mir-5622, mmu-mir-3079, mmu-mir-1929
